Organism: Caenorhabditis elegans
Source: WormBase anatomy annotations

Genes expressed here (19):
- nlp-15 (Neuropeptide-Like Protein): enriched, WBPaper00061651; WBPaper00065841
- dop-3 (Dopamine receptor 3): WBPaper00060815 | enriched, WBPaper00065841
- lin-41 (Protein lin-41): WBPaper00061922
- ced-10 (Ras-related protein ced-10): WBPaper00005004
- unc-47 (Vesicular GABA transporter): WBPaper00002911; WBPaper00003619; WBPaper00050266 | enriched, WBPaper00061340; WBPaper00061651; WBPaper00065841
- lev-8 (AcetylCholine Receptor): WBPaper00025035
- flp-3 (TPLGTMRF-amide): WBPaper00060815
- ceh-16 (Homeobox protein engrailed-like ceh-16): WBPaper00024903 | enriched, WBPaper00061340; WBPaper00065841
- unc-46 (Lysosome-associated membrane glycoprotein 5): WBPaper00050266; WBPaper00060815 | enriched, WBPaper00061340; WBPaper00061651
- npr-1 (Neuropeptide receptor npr-1): WBPaper00005157
- flp-13 (SPSAVPLIRF-amide): WBPaper00060815 | enriched, WBPaper00061340; WBPaper00065841
- unc-30 (Homeobox domain-containing protein;Homeobox protein unc-30): WBPaper00060123 | enriched, WBPaper00061340; WBPaper00061651
- kin-20 (Casein kinase I isoform delta): WBPaper00059048
- cnd-1 (Neurogenic differentiation factor 1): WBPaper00059932 | enriched, WBPaper00061340
- efn-2 (Ephrin RBD domain-containing protein): WBPaper00044067
- coq-8 (Atypical kinase coq-8, mitochondrial): WBPaper00027036
- ina-1 (Integrin alpha ina-1): WBPaper00057276
- unc-25 (Glutamate decarboxylase;Glutamate decarboxylase 1): WBPaper00003350; WBPaper00003619; WBPaper00050266; 2 more | enriched, WBPaper00061340; WBPaper00061651
- irx-1 (Putative iroquois-class homeodomain protein irx-1): WBPaper00060123 | enriched, WBPaper00065841

Genes expressed here: WBPaper00060123 | enriched, WBPaper00061340 (7):
- dve-1 (Homeobox protein dve-1)
- ceh-44 (Homeobox protein cut-like ceh-44)
- ceh-48 (One cut domain family member)
- zag-1 (Zinc finger E-box-binding homeobox protein zag-1)
- mab-5 (Homeobox protein mab-5)
- unc-62 (Homeobox protein unc-62)
- ceh-13 (Homeobox protein ceh-13)

Genes expressed here: WBPaper00060123 (14):
ceh-100, ceh-18, ceh-20, ceh-21, ceh-30, ceh-38, ceh-39, ceh-41, ceh-58, ceh-74, ceh-82, ceh-88, ceh-89, nsy-7

Genes expressed here: enriched, WBPaper00061340 (250):
aat-8, abu-4, acr-12, acr-9, aex-3, alr-1, appg-2, asp-4, atf-2, attf-4, B0034.1, B0273.1, B0286.1, bar-1, ben-1, bkip-1, C03A3.1, C05D10.4, C09F5.3, C11H1.7, C13F10.1, C14A11.6, C14B4.2, C26D10.6, C27D6.3,
C29H12.6, C35E7.4, C42D4.18, C44C10.5, C49C3.8, C56E6.2, C56G2.4, calf-1, cam-1, casy-1, cccp-1, ccdc-149, cdh-4, cdka-1, ces-1, cla-1, clip-1, cln-3.3, cmd-1, cpg-8, cpi-2, cwn-1, cwn-2, cysl-1, dma-1,
dnj-16, dsh-1, ehs-1, F07A5.4, F08F3.1, F10E7.9, F11A10.5, F11E6.10, F15G9.1, F21A9.2, F22B8.7, F26F12.3, F26F12.8, F31D4.8, F35E2.2, F38B6.6, F39B2.3, F43G6.4, F45E1.1, F47E1.4, F52B10.3, F52G3.1, F53C3.4, far-1, far-2,
fbxa-152, fbxa-157, fbxa-167, fbxb-43, fbxc-48, flwr-1, fmi-1, fozi-1, frpr-6, glr-5, goa-1, gpc-2, gpr-158, gsa-1, H37A05.4, hbl-1, hil-1, hinf-1, his-41, hlh-17, hlh-32, hmg-11, hot-9, hpo-36, iglr-3,
inpp-1, jip-1, jkk-1, jnk-1, K01A2.4, K05B2.2, K08E7.6, K09F6.13, lat-1, lbp-1, lbp-3, lev-1, lev-10, lfi-1, lim-6, lin-1, lin-39, lmn-1, M03E7.1, M03F4.6, madd-2, magu-3, max-1, mec-7, mfsd-6,
mig-1, mig-14, mkk-4, molo-1, mom-5, mps-2, msa-1, ncam-1, nlr-1, nmtn-1, npr-34, nrsn-1, nssp-57, nssp-58, nssp-60, nssp-84, oac-32, pdxk-1, phac-1, pod-1, ppk-2, ppm-1.H, prkl-1, ptp-3, ptr-20,
ptrg-1, pxn-1, R02F2.1, R04B3.2, R10E12.2, R11G1.7, R74.8, rab-3, rabi-1, ras-1, rgs-2, ric-19, ric-3, ric-4, rig-6, rpm-1, rpy-1, sad-1, sbt-1, sdn-1, skpo-1, snf-11, snn-1, snt-1, sod-5,
spig-12, srh-125, srh-271, sro-1, sru-24, srw-73, sto-2, strl-1, sue-1, sulp-8, svop-1, syd-1, syd-9, syg-1, T04B8.1, T04F8.9, T10B5.4, T24D5.2, T25D10.4, T25F10.3, T27E4.1, T28D9.1, tba-1, tbc-18, tbc-7,
tsp-20, ttyh-1, twk-23, twk-30, twk-7, uev-1, ugt-50, unc-1, unc-104, unc-14, unc-16, unc-24, unc-40, unc-41, unc-69, unc-71, unc-80, vab-23, VM106R.1, W01C8.5, W05H12.1, W08A12.3, wrk-1, Y116F11A.6, Y17D7C.6,
Y32H12A.1, Y34D9A.8, Y37E11AL.1, Y37F4.7, Y39B6A.7, Y47A7.2, Y47D9A.1, Y51H4A.1, Y54E10BL.3, Y54G2A.26, Y55B1AR.2, Y57G11C.22, Y67H2A.10, Y73F8A.5, Y92H12BM.1, ZC21.10, ZC434.3, ZC443.3, ZC449.8, ZC8.6, ZK1010.10, ZK1067.4, ZK131.11, ZK287.1, zmp-5

Genes expressed here: enriched, WBPaper00061340; WBPaper00065841 (9):
- acr-14 (AcetylCholine Receptor)
- egl-21 (Carboxypeptidase E)
- F41C3.7 (Ovule protein;WD_REPEATS_REGION domain-containing protein)
- tlp-1 (Zinc finger protein tlp-1)
- plx-2 (Plexin-2)
- unc-6 (Netrin unc-6)
- R05G6.10 (Ras-GEF domain-containing family member 1B;Ras-GEF domain-containing protein)
- unc-3 (Transcription factor unc-3)
- elt-1 (GATA-type domain-containing protein;Transcription factor elt-1)

Genes expressed here: enriched, WBPaper00061340; WBPaper00061651 (27):
- C06E7.2 (uncharacterized protein)
- chdp-1 (Calponin homology domain-containing protein)
- cle-1 (Collagen alpha-1(XVIII) chain;Endostatin domain-containing protein;Fibronectin type-III domain-containing protein)
- D1079.1 (G_PROTEIN_RECEP_F1_2 domain-containing protein)
- F28E10.1 (BZIP_Maf domain-containing protein;Flocculation protein FLO11-like;IF rod domain-containing protein;Muscle M-line assembly protein unc-89;Titin;Titin-like;Transposase)
- flp-15 (FMRF-Like Peptide)
- glna-3 (Putative glutaminase 3)
- H14E04.3 (Bestrophin homolog)
- ilys-4 (lysozyme)
- lntl-1 (LIN-24 (Twenty-four) Like)
- mab-9 (T-box protein 12)
- madd-4 (Protein madd-4)
- nssp-12 (Neuropeptide-Like Protein)
- nssp-19 (Neuropeptide-Like Protein)
- oig-1 (Immunoglobulin domain-containing protein oig-1)
- pfn-1 (Profilin-1)
- rilp-1 (RILP-like protein 1)
- T20B3.14 (Neuropeptide-Like Protein)
- tpan-1 (Antitoxin)
- tsp-7 (Tetraspanin)
- ttr-39 (Transthyretin-like family protein)
- twk-46 (Two pore potassium channel protein sup-9)
- unc-115 (Actin-binding lim zn-finger protein limatin involved in axon guidance)
- unc-18 (Acetylcholine regulator unc-18)
- unc-76 (MitMem_reg domain-containing protein;UNC-76)
- Y64G10A.7 (Multiple epidermal growth factor-like domains protein 6)
- ZK54.3 (MFS transporter)

Genes expressed here: enriched, WBPaper00061651 (42):
- aat-3 (Large neutral amino acids transporter small subunit 1)
- C46C2.2 (Major facilitator superfamily (MFS) profile domain-containing protein)
- cah-2 (Putative carbonic anhydrase-like protein 2)
- cebp-1 (CCAAT/enhancer-binding protein homolog 1)
- ctc-2
- ctc-3
- E04F6.10 (uncharacterized protein)
- ears-1 (glutamate--tRNA ligase)
- eat-6 (Sodium/potassium-transporting ATPase subunit alpha)
- F14B8.5 (Prion-like-(Q/N-rich)-domain-bearing protein;Protein kinase domain-containing protein)
- F21D12.3 (Amino acid transporter transmembrane domain-containing protein)
- F46A8.13 (ncRNA)
- F54E12.2 (Transcription termination factor 2)
- F58F9.1 (uncharacterized protein)
- hsp-70 (Heat shock protein 70)
- ida-1 (Receptor-type tyrosine-protein phosphatase-like ida-1)
- kcc-2 (K+/Cl-Cotransporter)
- M04F3.4 (EF-hand domain-containing protein)
- mua-3 (Transmembrane cell adhesion receptor mua-3)
- nac-3 (Sodium-dependent high-affinity dicarboxylate transporter 3)
- nlp-78 (Neuropeptide-Like Protein)
- nssp-7 (Activin_recp domain-containing protein)
- pck-1 (Phosphoenolpyruvate carboxykinase)
- R05D7.3 (Transmembrane protein 200C;uncharacterized protein)
- rskn-1 (Putative ribosomal protein S6 kinase alpha-1;Ribosomal protein S6 kinase)
- smvt-1 (Sodium-dependent multivitamin transporter)
- snb-1 (Synaptobrevin-1)
- spi-4 (TIL domain-containing protein)
- T05H10.1 (Ubiquitin carboxyl-terminal hydrolase 47)
- T13A10.2 (RING-type domain-containing protein)
- tent-5 (polynucleotide adenylyltransferase)
- twk-43 (Potassium channel domain-containing protein)
- ubq-1 (Ubiquitin-related)
- unc-70 (Spectrin beta chain)
- W07E11.1 (glutamate synthase (NADH))
- Y43F8B.2 (GSKIP domain-containing protein)
- Y53F4B.45 (ncRNA)
- Y54E2A.10 (uncharacterized protein)
- Y67D8C.9 (Aminopeptidase)
- zip-2 (Transcription factor zip-2)
- ZK121.2 (R3H domain-containing protein)
- ZK380.6 (uncharacterized protein)

Genes expressed here: enriched, WBPaper00065841 (185):
acc-4, acsd-1, agr-1, anr-21, arl-3, B0024.3, B0035.3, B0393.14, B0393.5, bus-2, bus-28, C04E6.7, C05B5.4, C05C9.2, C06E7.4, C10G11.10, C13A2.3, C14C6.13, C16D9.9, C23G10.10, C32D5.12, C37A5.11, C47E8.3, C50B8.4, C50E3.5,
C50E3.6, C51E3.10, C54E4.1, C54G4.5, cdr-7, ceh-62, cha-1, cho-1, ckr-1, clc-7, cpd-2, cpna-5, dbt-1, decr-1.3, dhrr-1, dnj-2, dop-1, efn-4, epac-1, F16B4.6, F16D3.6, F19B10.1, F20B6.4, F29C6.1, F31B12.3,
F32B5.2, F40F8.5, F41C3.11, F44A6.3, F45E1.5, F45E12.6, F47B8.5, F53F4.18, F53F4.23, F55C12.4, F56F11.1, F57C9.6, fbxa-85, fbxc-53, fkh-10, flp-5, frpr-12, frpr-15, frpr-3, gar-2, gar-3, gbb-2, glb-22, gly-1, gnrr-4,
gnrr-5, gtnt-39, gtnt-48, H23N18.5, him-4, hot-4, hrg-2, ins-17, inso-1, jmjd-3.1, K01A6.6, K06H6.5, K07C11.7, K07H8.5, K07H8.8, K10C9.1, lgc-42, lgc-58, lin-11, lron-14, mca-1, mihp-1, ncs-6, nhr-27, nlp-10,
nlp-101, nlp-11, nlp-14, nlp-18, nlp-21, nlp-35, nlp-40, nlp-5, nlp-50, nlp-55, nlp-6, npa-1, npr-14, npr-16, npr-18, npr-2, npr-29, npr-32, npr-4, npr-40, npr-45, npr-7, nssp-15, nssp-16, nssp-24,
nssp-33, nssp-41, nssp-44, nssp-48, nssp-51, nssp-53, nssp-56, nssp-68, nssp-8, nssp-80, octr-1, odr-2, pamn-1, pdf-1, pepm-1, phdh-1, plc-3, prx-12, ptb-1, pzls-1, qui-1, R02E4.3, R04B3.7, R05G6.1, sfxn-1.5,
slcf-2, snt-4, spe-15, sqr-1, sra-10, sra-12, srab-4, sre-23, sre-5, srg-40, srm-6, srsx-8, srt-54, str-140, str-162, str-204, T01D1.4, T04C9.7, T05B9.2, T05F1.8, T19C4.10, T19C4.5, T25B9.3, tpk-1, W05G11.8,
Y25C1A.13, Y32F6A.4, Y39A3B.1, Y65B4A.2, Y72A10A.1, ZK1055.4, ZK1307.7, ZK265.7, ZK470.1, ztf-11

Structure: DD1
Ventral cord motor neurons, reciprocal inhibitors, chnage synaptic pattern during postembryonic development
Identifier: WBbt:0004839
Parent terms: is a DD neuron; is a retrovesicular ganglion neuron
